Disease: autoimmune lymphoproliferative syndrome type 3
Species: Rattus norvegicus
Database: Alliance of Genome Resources disease annotations
Description: An autoimmune lymphoproliferative syndrome that has material basis in homozygous mutation in the PRKCD gene on chromosome 3p21.
Identifier: DOID:0110119
Synonyms: ALPS3; autoimmune lymphoproliferative syndrome type III; AUTOIMMUNE LYMPHOPROLIFERATIVE SYNDROME, TYPE III CAUSED BY MUTATION IN PRKCD; PRKCD-RELATED CONDITION
Parent terms: is a autosomal recessive disease; is a common variable immunodeficiency; is a autoimmune lymphoproliferative syndrome
Evidence codes: IEA electronic annotation

Associated genes (1):
- Prkcd (protein kinase C, delta): implicated via orthology, IEA based on PRKCD (Hsa)
